PLXNC1 (Homo sapiens): relations recorded in MSigDB transcription factor motif sets

PLXNC1 has its expression controlled by CEBPA; DDIT3; EGR2; GATA1; GATA2; GTF2A1; GTF2A2; GTF3A; HSF1; IRF1; IRF2; IRF7; LEF1; MAX; MAZ; MYB; MYC; MYOD1; NF1; NHLH1; PTF1A; RUNX1; SPI1; STAT1; STAT2.
PLXNC1 has its expression controlled by TCF3; TFAP2A; TFAP2C; TLX2; ZBTB14.